Gm15340
Mus musculus, miEAA, NPInter mature

microRNAs (4):
mmu-miR-151-3p mmu-miR-382-5p mmu-miR-590-5p mmu-miR-7670-3p
